RBM12B-AS1 (Homo sapiens): relations recorded in curated interaction databases

RBM12B-AS1 interacts with HDAC11 (IntAct) [PMID 23752268].